Gene list: Abnormality of the face
Species: Homo sapiens
Database: Enrichr library DisGeNET
Set type: genes associated with a disease
Resource: https://www.disgenet.org

Genes (14):
- ALS2 (alsin Rho guanine nucleotide exchange factor ALS2)
- ATP7A (ATPase copper transporting alpha)
- CAV1 (caveolin 1)
- ELN (elastin)
- FBLN5 (fibulin 5)
- FOXP2 (forkhead box P2)
- GH1 (growth hormone 1)
- GLB1 (galactosidase beta 1)
- LMBR1 (limb development membrane protein 1)
- PPARG (peroxisome proliferator activated receptor gamma)
- PPP1R3A (protein phosphatase 1 regulatory subunit 3A)
- PRRT2 (proline rich transmembrane protein 2)
- SF3B2 (splicing factor 3b subunit 2)
- TRPV4 (transient receptor potential cation channel subfamily V member 4)
